atp1b3
Homo sapiens, Harmonizome dataset GeneRIF Biological Term Annotations

ATPase, Na+/K+ transporting, beta 3 polypeptide. The protein encoded by this gene belongs to the family of Na+/K+ and H+/K+ ATPases beta chain proteins, and to the subfamily of Na+/K+ -ATPases. Na+/K+ -ATPase is an integral membrane protein responsible for establishing and maintaining the electrochemical gradients of Na and K ions across the plasma membrane. These gradients are essential for osmoregulation, for sodium-coupled transport of a variety of organic and inorganic molecules, and for electrical excitability of nerve and muscle. This enzyme is composed of two subunits, a large catalytic subunit (alpha) and a smaller glycoprotein subunit (beta). The beta subunit regulates, through assembly of alpha/beta heterodimers, the number of sodium pumps transported to the plasma membrane. The glycoprotein subunit of Na+/K+ -ATPase is encoded by multiple genes. This gene encodes a beta 3 subunit. This gene encodes a beta 3 subunit. A pseudogene exists for this gene, and it is located on chromosome 2. [provided by RefSeq, Jul 2008] (NCBI Entrez Gene Database, 483)

Set type: biological term
Association: gene-biological term associations from literature-supported statements describing functions of genes
Measurement: association by literature curation

Genes (2):
ATP1B3, CD276
